GO term: guanylyltransferase activity
Species: Xenopus laevis
Database: Gene Ontology annotations
Description: Catalysis of the transfer of a guanylyl group to an acceptor.
Identifier: GO:0070568
Parent terms: is a nucleotidyltransferase activity
Child terms with annotated genes: mannose-1-phosphate guanylyltransferase (GTP) activity (2); RNA guanylyltransferase activity (2); GDP-D-glucose phosphorylase activity (1)
Aspect: molecular function
Evidence codes: IEA electronic annotation

Genes annotated directly (1):
- tent4b.L (terminal nucleotidyltransferase 4B L homeolog): enables, IEA

Further genes annotated to more specific terms (5):
gdpgp1.S, gmppb.L, gmppb.S, rngtt.S, thg1l.L
